mantle cell lymphoma
Homo sapiens, Harmonizome dataset GWASdb SNP-Disease Associations

A B-cell lymphocytic neoplasm due to CD5 positive antigen-naive pregerminal center B-cell within the mantle zone that surrounds normal germinal center follicles. (Human Disease Ontology, DOID_0050746)

Link: http://jjwanglab.org/gwasdb/gwasdb2/gwasdb2/go_trait/DOID:0050746
Set type: disease
Association: gene-disease associations by manual GWAS curation
Measurement: genetic association by data aggregation from genome-wide association and other genetic association studies

Genes (65):
APBA2 USP10 KAT2B LINC00189 DCC ABCC1 FARP1 CACNA1C OGFRL1 FRMD8 PCSK6 IQSEC3 ITPR2 MAN1B1 SHROOM3 LOC146513 ZMYND15 TTYH1 LOC100507195 BTNL2 ALKBH6 DOCK1 CLIP3 SRGAP1 SCARB1
PTPRO PAQR5 GPA33 ADARB2 AIFM2 SP100 GTSF1 RNF168 FAM13A DPH6 MRPL23 FOXP1 ARHGEF10 PPA2 DLG2 PRKN GNAI1 NUDT3 PITPNM3 DOCK5 CDH23 DGKI TMEM222 CEP128 DAB1
PKHD1 GABRB1 AADACL3 ARID1A INSC LOXHD1 MARCHF1 MTHFR SLIT3 MROH2A RAI1 MTUS1 ADGRB3 SASH1 ONECUT2
